GO term: endosome to lysosome transport of low-density lipoprotein particle
Species: Macaca mulatta
Database: Gene Ontology annotations
Description: The directed movement of low-density lipoprotein particle from endosomes to lysosomes.
Identifier: GO:0090117
Synonyms: endosome to lysosome transport of LDL
Parent terms: is a endosome to lysosome transport; is a vesicle-mediated cholesterol transport
Aspect: biological process
Evidence codes: IEA electronic annotation

Genes annotated directly (1):
- TPCN2 (two pore segment channel 2): involved in, IEA
